neurofibrillary
Homo sapiens, Harmonizome dataset GeneRIF Biological Term Annotations

Set type: biological term
Association: gene-biological term associations from literature-supported statements describing functions of genes
Measurement: association by literature curation

Genes (50):
SLC1A3 STX8 APOE MAPK1 MAPK14 APP UBC MAP2K1 MAPK3 SNCA NR4A2 PRKACA ATP5F1A PRKN RHOA GABRG1 CDK5R1 GAPDH PPP2CA TGM1 UBQLN1 PSEN1 GABRG3 STUB1 TGM2
CSNK1E LEPR MAP2K2 CDK5 DYRK1A RAC1 CASP6 FYN GMFB HCRT RELN SLC30A1 MAPT PIN1 PTPA PIK3CA OGG1 CDKN1B CLU SQSTM1 GABRG2 SMAD3 LRRK2 EIF4E C5AR2
